Organism: Mus musculus (genes given as human orthologs)
Source: Harmonizome dataset MPO Gene-Phenotype Associations
Set type: phenotype
Association: gene-phenotype associations from phenotyping studies of knockout mice
Measurement: association by various assays depending on phenotype

Genes (14):
- CD38 (CD38 molecule)
- EGFR (epidermal growth factor receptor)
- ERO1B (endoplasmic reticulum oxidoreductase 1 beta)
- ONECUT1 (one cut homeobox 1)
- MIR375 (microRNA 375)
- PAX6 (paired box 6)
- HHIP (hedgehog interacting protein)
- INS (insulin)
- INVS (inversin)
- NKX2-2 (NK2 homeobox 2)
- LEP (leptin)
- PDX1 (pancreatic and duodenal homeobox 1)
- GLIS3 (GLIS family zinc finger 3)
- VIPR1 (vasoactive intestinal peptide receptor 1)

Set: disorganized pancreatic islets
derangement of the normal pattern of the hormone-producing cells within an islet; normally, the beta cells occupy the central portion of the islet and are surrounded by a corona of alpha and delta cells (Mammalian Phenotype Ontology, MP_0009254)
Link: http://www.informatics.jax.org/searches/Phat.cgi?id=MP:0009254
